Organism: Mus musculus
Source: miEAA, miRBase Seed family mature

microRNAs (1):
- mmu-miR-8117

microRNA set: CUCGUGU
